PD083781
Homo sapiens, Probes & Drugs

Targets (4):
- KDR (kinase insert domain receptor): biochemical pActivity 6.92
- AURKB (aurora kinase B): biochemical pActivity 6.26
- PLK4 (polo like kinase 4): biochemical pActivity 8.62
- FLT3 (fms related receptor tyrosine kinase 3): biochemical pActivity 6.92
